monocarboxylic acid transmembrane transporter activity
Bos taurus, Gene Ontology annotations

Enables the transfer of monocarboxylic acids from one side of a membrane to the other. A monocarboxylic acid is an organic acid with one COOH group.

Identifier: GO:0008028
Parent terms: is a carboxylic acid transmembrane transporter activity
Child terms with annotated genes: creatine transmembrane transporter activity (3); lactate transmembrane transporter activity (4); uronic acid transmembrane transporter activity (1); biotin transmembrane transporter activity (3); pantothenate transmembrane transporter activity (1); fatty acid transmembrane transporter activity (13); pyruvate transmembrane transporter activity (4); phosphoenolpyruvate transmembrane transporter activity (1); monocarboxylate:sodium symporter activity (3)
Aspect: molecular function
Evidence codes: IBA biological aspect of ancestor; IEA electronic annotation

Genes annotated directly (5):
- SLC16A13 (solute carrier family 16 member 13): enables, IBA
- SLC16A5 (solute carrier family 16 member 5): enables, IEA; IBA
- SLC16A6 (solute carrier family 16 member 6): enables, IBA
- SLC16A8 (solute carrier family 16 member 8): enables, IEA; IBA
- SLC16A9 (solute carrier family 16 member 9): enables, IBA

Genes annotated directly: enables, IEA (7):
- SLC16A1 (solute carrier family 16 member 1)
- SLC16A3 (solute carrier family 16 member 3)
- SLC6A12 (solute carrier family 6 member 12)
- SLC16A7 (solute carrier family 16 member 7)
- LOC509911 (monocarboxylate transporter 1)
- SLC6A13 (solute carrier family 6 member 13)
- SLC6A11 (solute carrier family 6 member 11)

Further genes annotated to more specific terms (23):
- MPC1L (mitochondrial pyruvate carrier 1 like)
- ABCG2 (ATP binding cassette subfamily G member 2)
- SLC22A9 (solute carrier family 22 (organic anion transporter), member 9)
- MPC1 (mitochondrial pyruvate carrier 1)
- MPC2 (mitochondrial pyruvate carrier 2)
- SLC2A1 (solute carrier family 2 member 1)
- FABP4 (fatty acid binding protein 4, adipocyte)
- UCP2 (uncoupling protein 2)
- FABP5 (fatty acid binding protein 5)
- ABCD1 (ATP binding cassette subfamily D member 1)
- SLC27A2 (solute carrier family 27 member 2)
- MFSD2A (MFSD2 lysolipid transporter A, lysophospholipid)
- SLC25A35 (solute carrier family 25 member 35)
- SLC5A12 (solute carrier family 5 member 12)
- SLC17A5 (solute carrier family 17 member 5)
- ABCD3 (ATP binding cassette subfamily D member 3)
- ABCD4 (ATP binding cassette subfamily D member 4)
- SLC6A8 (solute carrier family 6 member 8)
- ABCD2 (ATP binding cassette subfamily D member 2)
- SLC5A6 (solute carrier family 5 member 6)
- SLC16A12 (solute carrier family 16 member 12)
- SLC43A3 (solute carrier family 43 member 3)
- SLC27A1 (solute carrier family 27 member 1)
